# STXBP4

Organism: Homo sapiens
Source: miEAA, miRTarBase mature

microRNAs (11):
hsa-miR-151a-3p, hsa-miR-192-5p, hsa-miR-19a-5p, hsa-miR-19b-1-5p, hsa-miR-19b-2-5p, hsa-miR-2052, hsa-miR-324-5p, hsa-miR-3670, hsa-miR-4448, hsa-miR-556-5p, hsa-miR-7702
